GO term: protein serine/threonine kinase inhibitor activity
Species: Homo sapiens
Database: Gene Ontology annotations
Description: Binds to and stops, prevents or reduces the activity of a protein serine/threonine kinase.
Identifier: GO:0030291
Parent terms: is a protein kinase inhibitor activity
Child terms with annotated genes: cyclin-dependent protein serine/threonine kinase inhibitor activity (13); cAMP-dependent protein kinase inhibitor activity (11); protein kinase C inhibitor activity (3); calcium-dependent protein kinase inhibitor activity (3)
Aspect: molecular function
Evidence codes: IBA biological aspect of ancestor; IDA direct assay; IEA electronic annotation; IMP mutant phenotype; ISS sequence or structural similarity; TAS traceable author statement

Genes annotated directly (28):
- LRP6 (LDL receptor related protein 6): enables, IDA (has input GSK3B; part of canonical Wnt signaling pathway) PMID:19107203
- CIB1 (calcium and integrin binding 1): enables, IDA PMID:20473878
- CIT (citron rho-interacting serine/threonine kinase): enables, IDA (has input MST1; part of negative regulation of hippo signaling) PMID:30865227
- INKA1 (inka box actin regulator 1): enables, IDA PMID:26607847; IEA; IBA
- PPEF2 (protein phosphatase with EF-hand domain 2): enables, IDA (part of negative regulation of MAPK cascade) PMID:20674765
- PPP5C (protein phosphatase 5 catalytic subunit): enables, IEA
- SPRED2 (sprouty related EVH1 domain containing 2): enables, IEA; ISS PMID:20736167
- GSTP1 (glutathione S-transferase pi 1): enables, ISS
- TESK1 (testis associated actin remodelling kinase 1): enables, IEA; ISS (has input TAOK1) PMID:18216281
- HSPA5 (heat shock protein family A (Hsp70) member 5): enables, IDA (has input EIF2AK3; part of negative regulation of PERK-mediated unfolded protein response) PMID:11907036
- ATAD3A (ATPase family AAA domain containing 3A): enables, IDA (has input EIF2AK3; part of negative regulation of PERK-mediated unfolded protein response; occurs in mitochondria-associated endoplasmic reticulum membrane contact site) PMID:39116259
- PRKAR1A (protein kinase cAMP-dependent type I regulatory subunit alpha): enables, IEA
- PREX1 (phosphatidylinositol-3,4,5-trisphosphate dependent Rac exchange factor 1): enables, IBA
- PREX2 (phosphatidylinositol-3,4,5-trisphosphate dependent Rac exchange factor 2): enables, IBA
- SPRY2 (sprouty RTK signaling antagonist 2): enables, IDA PMID:20736167
- AKT1 (AKT serine/threonine kinase 1): enables, TAS (has input GSK3B; has input GSK3A) PMID:21711983; ISS (occurs in myotube; part of insulin receptor signaling pathway; has input GSK3A; occurs in myotube; part of insulin receptor signaling pathway)
- TRIB3 (tribbles pseudokinase 3): enables, IDA PMID:12791994
- RPTOR (regulatory associated protein of MTOR complex 1): enables, IDA (has input MTOR) PMID:12718876
- PRKCH (protein kinase C eta): enables, IDA PMID:34593629
- INKA2 (inka box actin regulator 2): enables, IEA; ISS; IBA
- DEPTOR (DEP domain containing MTOR interacting protein): enables, IDA (part of positive regulation of autophagy; part of negative regulation of TORC1 signaling; has input MTOR; directly negatively regulates protein serine/threonine kinase activity) PMID:22017875; IDA (part of positive regulation of autophagy; part of negative regulation of TORC1 signaling; directly negatively regulates protein serine/threonine kinase activity) PMID:22017876; IBA
- RASIP1 (Ras interacting protein 1): enables, IMP (occurs in endothelial cell of umbilical vein) PMID:26780829
- AKT1S1 (AKT1 substrate 1): enables, IDA (part of negative regulation of TORC1 signaling; has input MTOR; directly negatively regulates protein serine/threonine kinase activity) PMID:17386266; IDA (has input MTOR; part of negative regulation of TORC1 signaling) PMID:17510057; IDA (has input MTOR; part of negative regulation of TORC1 signaling) PMID:29236692
- HTRA2 (HtrA serine peptidase 2): enables, IDA (has input GSK3B; part of mitochondrion organization; part of intracellular signal transduction) PMID:25118933
- PYDC1 (pyrin domain containing 1): enables, IDA (has input IKBKB; part of negative regulation of canonical NF-kappaB signal transduction; has input CHUK; part of negative regulation of canonical NF-kappaB signal transduction) PMID:12656673
- RACK1 (receptor for activated C kinase 1): enables, IMP (has input ERN1; part of cellular response to glucose stimulus) PMID:20103773
- MACROH2A1 (macroH2A.1 histone): enables, IMP (has input VRK1) PMID:22194607
- SPRED1 (sprouty related EVH1 domain containing 1): enables, IDA (has input TESK1) PMID:18216281; IEA; ISS PMID:20736167

Further genes annotated to more specific terms (28):
PRKAG2 CAMK2N2 ANKRD42 CDKN1B PKIG PRKAR2A HSPB1 HEXIM2 CAMK2N1 HEXIM1 CDKN2C YWHAG PJA2 PRKAR1B PRKAR2B CDKN1A PKIB PPP1R1B SFN INCA1 KAT2B PKIA CDKN1C CDKN2B RAB13
CDKN2D CDKN2A CASP3
